Gene list: ep1
Species: Homo sapiens
Database: Harmonizome dataset GeneRIF Biological Term Annotations
Set type: biological term
Association: gene-biological term associations from literature-supported statements describing functions of genes
Measurement: association by literature curation

Genes (19):
- CXCL8 (C-X-C motif chemokine ligand 8)
- PTGER4 (prostaglandin E receptor 4)
- PTGER3 (prostaglandin E receptor 3)
- EGFR (epidermal growth factor receptor)
- MMP2 (matrix metallopeptidase 2)
- PTGS2 (prostaglandin-endoperoxide synthase 2)
- PTK2 (protein tyrosine kinase 2)
- PTGDR (prostaglandin D2 receptor)
- ABCC4 (ATP binding cassette subfamily C member 4 (PEL blood group))
- ADRB2 (adrenoceptor beta 2)
- PTGER1 (prostaglandin E receptor 1)
- EGF (epidermal growth factor)
- NFKB1 (nuclear factor kappa B subunit 1)
- TBXA2R (thromboxane A2 receptor)
- PTGER2 (prostaglandin E receptor 2)
- CREB1 (cAMP responsive element binding protein 1)
- ICAM1 (intercellular adhesion molecule 1)
- DRD1 (dopamine receptor D1)
- IL1B (interleukin 1 beta)
